Compound: PD084572
Species: Homo sapiens
Database: Probes & Drugs

Targets (12):
- PRKCD (protein kinase C delta): biochemical pActivity 4.3
- TOP1 (DNA topoisomerase I): biochemical pActivity 7.1
- PRKCA (protein kinase C alpha): biochemical pActivity 4.3
- PRKCH (protein kinase C eta): biochemical pActivity 4.3
- PRKCB (protein kinase C beta): biochemical pActivity 4.3
- PRKCE (protein kinase C epsilon): biochemical pActivity 4.3
- PRKCI (protein kinase C iota): biochemical pActivity 4.3
- PRKCG (protein kinase C gamma): biochemical pActivity 4.3
- PRKCZ (protein kinase C zeta): biochemical pActivity 4.3
- PRKD1 (protein kinase D1): biochemical pActivity 4.3
- PRKCQ (protein kinase C theta): biochemical pActivity 4.3
- PRKD3 (protein kinase D3): biochemical pActivity 4.3
